Organism: Rattus norvegicus
Source: Alliance of Genome Resources disease annotations
Evidence codes: IEA electronic annotation

Associated genes (2):
- Prps1 (phosphoribosyl pyrophosphate synthetase 1): implicated via orthology, IEA based on PRPS1 (Hsa)
- Prps1l3 (phosphoribosyl pyrophosphate synthetase 1-like 3): implicated via orthology, IEA based on PRPS1 (Hsa)

Disease: phosphoribosylpyrophosphate synthetase superactivity
An inherited metabolic disorder characterized by increased synthesis of phosphoribosylpyrophosphate resulting in increased production of uric acid and purine that has material basis in X-linked recessive inheritance of mutations in PRPS1 on Xq22.3 that result in increased activity of the gene. The mild form of the disease has late-juvenile or early adult onset while the more severe form has infantile or early-childhood onset.
Identifier: DOID:0111260
Synonyms: gout, PRPS-related; PRPP synthetase superactivity; PRPS1 superactivity
Parent terms: is a X-linked recessive disease; is a purine-pyrimidine metabolic disorder
